Compound: PD005887
Species: Homo sapiens
Database: Probes & Drugs

Targets (11):
- CRYAB (crystallin alpha B): cellular pActivity 6.5
- GPR183 (G protein-coupled receptor 183): agonist; biochemical pActivity 6.9
- HMGCR (3-hydroxy-3-methylglutaryl-CoA reductase): cellular pActivity 6.36
- ITGAV (integrin subunit alpha V): biochemical pActivity 7.96
- ITGB3 (integrin subunit beta 3): biochemical pActivity 7.96
- NPC1L1 (NPC1 like intracellular cholesterol transporter 1): cellular pActivity 5.48
- NR1H3 (nuclear receptor subfamily 1 group H member 3): biochemical pActivity 5.94
- OSBP (oxysterol binding protein): biochemical pActivity 7.66
- OSBP2 (oxysterol binding protein 2): biochemical pActivity 7.27
- RORC (RAR related orphan receptor C): agonist; biochemical pActivity 7.7; cellular pActivity 7.7
- SREBF2 (sterol regulatory element binding transcription factor 2): cellular pActivity 6.52
